positive regulation of gastrulation
Homo sapiens, Harmonizome dataset GO Biological Process Annotations 2015

Any process that activates or increases the frequency, rate or extent of gastrulation. (Gene Ontology, GO_2000543)

Link: http://amigo.geneontology.org/amigo/term/GO:2000543
Set type: biological process

Genes (9):
FOXA2, LHX1, OSR1, OSR2, OTX2, RACK1, SCX, TENM4, WNT3A
